Organism: Drosophila melanogaster
Source: Gene Ontology annotations
Aspect: molecular function
Evidence codes: IBA biological aspect of ancestor; IEA electronic annotation; NAS non-traceable author statement

Genes annotated directly (1):
- eRF3: enables, IBA; IEA

Genes annotated directly: enables, IEA (4):
CG30100, CG6094, eRF1, mRF1

Complexes and other annotated entities (1):
- ERF1-ERF3 translation termination complex: enables, NAS PMID:31410471

GO term: translation release factor activity
Involved in catalyzing the release of a nascent polypeptide chain from a ribosome.
Identifier: GO:0003747
Parent terms: is a translation termination factor activity
Child terms with annotated genes: translation release factor activity, codon specific (2); translation release factor activity, codon nonspecific (1)
